synapse organization
Homo sapiens, SynGO

GO term: GO:0050808

Annotated genes (7):
- ADGRL2 (adhesion G protein-coupled receptor L2): PMID 28972101 (intacttissue, confocal, field, knockout)
- ADGRL3 (adhesion G protein-coupled receptor L3): PMID 24739570 (intacttissue, confocal, generic, patchclamp, generic, rnai, overexpression)
- APBB1 (amyloid beta precursor protein binding family B member 1): PMID 27734846 (intacttissue, wffluo, generic, knockout)
- CD2AP (CD2 associated protein): PMID 31412248 (intacttissue, em, wffluo, generic, wb, ip, knockout, antibody)
- FLNA (filamin A): PMID 26972007 (cultneuron, confocal, rnai)
- NBEA (neurobeachin): PMID 25484298 (intacttissue, confocal, knockout); PMID 22109531 (intacttissue, cultneuron, em, confocal, patchclamp, knockout)
- PTPRS (protein tyrosine phosphatase receptor type S): PMID 22519304 (intacttissue, cultneuron, wffluo, patchclamp, knockout)
